# L-histidine transmembrane transport

Organism: Danio rerio
Source: Gene Ontology annotations
Aspect: biological process
Evidence codes: IBA biological aspect of ancestor; IEA electronic annotation

The directed movement of L-histidine across a membrane.

Genes annotated directly (2):
- slc15a4 (solute carrier family 15 member 4): involved in, IEA
- slc38a5a (solute carrier family 38 member 5a): involved in, IBA

Identifier: GO:0089709
Parent terms: is a aromatic amino acid transport; is a azole transmembrane transport; is a L-alpha-amino acid transmembrane transport
